GO term: thiamine salvage
Species: Candidozyma auris
Database: Gene Ontology annotations
Description: A process that generates thiamine (vitamin B1) from derivatives of it without de novo synthesis.
Identifier: GO:0036172
Parent terms: is a pyrimidine-containing compound salvage; is a thiamine biosynthetic process
Aspect: biological process
Evidence codes: IEA electronic annotation

Genes annotated directly (1):
- B9J08_001489: acts upstream of or within, IEA
